Compounds and their targets, Probes & Drugs
Organism: Homo sapiens
Each line gives the genes, then the name.

AMPC (biochemical pActivity 5.85); CYP19A1 (biochemical pActivity 7.2); FTL (biochemical pActivity 4.5) -> BAS 12914671
AMPC (biochemical pActivity 5.85); NS1 (biochemical pActivity 4.65) -> WAY-380232
AMPC (biochemical pActivity 5.85); PKM (biochemical pActivity 6.6) -> PD233877
AMPC (biochemical pActivity 5.85); RORC (biochemical pActivity 6.25) -> PD230152
AMPC (biochemical pActivity 5.9) -> WAY-302914
AMPC (biochemical pActivity 5.9) -> PD233552
AMPC (biochemical pActivity 5.9); POLB (biochemical pActivity 4.5) -> PD228222
AMPC (biochemical pActivity 5.9); RORC (biochemical pActivity 4.8) -> WAY-301521
AMPC (biochemical pActivity 5.95) -> WAY-274151
AMPC (biochemical pActivity 5.95) -> PD233690
AMPC (biochemical pActivity 5.95); LMNA (biochemical pActivity 4.45) -> WAY-305006
AMPC (biochemical pActivity 5.95); RORC (biochemical pActivity 4.45); HPGD (biochemical pActivity 4.85) -> WAY-342194
AMPC (biochemical pActivity 6.0) -> WAY-278296
AMPC (biochemical pActivity 6.0) -> WAY-624747
AMPC (biochemical pActivity 6.0); HPGD (biochemical pActivity 5.0) -> WAY-301627
AMPC (biochemical pActivity 6.0); MAP (biochemical pActivity 6.54) -> PD005490
AMPC (biochemical pActivity 6.05) -> WAY-616463
AMPC (biochemical pActivity 6.05); ALDH1A1 (biochemical pActivity 4.4) -> WAY-227722
AMPC (biochemical pActivity 6.05); NPSR1 (biochemical pActivity 5.8); ALDH1A1 (biochemical pActivity 4.9) -> PD231730
AMPC (biochemical pActivity 6.05); POL (biochemical pActivity 4.85) -> PD011868
AMPC (biochemical pActivity 6.1) -> ML268 Analog
AMPC (biochemical pActivity 6.1) -> IRF1-IN-1
AMPC (biochemical pActivity 6.1) -> PD226731
AMPC (biochemical pActivity 6.1) -> PD227495
AMPC (biochemical pActivity 6.1) -> PD231351
AMPC (biochemical pActivity 6.11); MAPT (biochemical pActivity 4.7) -> PD217040
AMPC (biochemical pActivity 6.15) -> ML229 Analog
AMPC (biochemical pActivity 6.15) -> WAY-359662
AMPC (biochemical pActivity 6.15) -> WAY-307177
AMPC (biochemical pActivity 6.15) -> WAY-300183
AMPC (biochemical pActivity 6.15) -> PD226035
AMPC (biochemical pActivity 6.15) -> PD229173
AMPC (biochemical pActivity 6.15) -> PD232018
AMPC (biochemical pActivity 6.15) -> AcINH
AMPC (biochemical pActivity 6.15); FBA (biochemical pActivity 4.75); RECQL (biochemical pActivity 5.3) -> Oxyimperatorin
AMPC (biochemical pActivity 6.15); HPGD (biochemical pActivity 4.8) -> PD230052
AMPC (biochemical pActivity 6.15); HTT (biochemical pActivity 6.25) -> PD241782
AMPC (biochemical pActivity 6.15); KMT2A (biochemical pActivity 4.65); MEN1 (biochemical pActivity 4.65) -> WAY-648134
AMPC (biochemical pActivity 6.15); NPSR1 (biochemical pActivity 5.3) -> WAY-302870
AMPC (biochemical pActivity 6.15); PAX8 (cellular pActivity 5.28) -> ML210 Analog
